Organism: Homo sapiens
Source: Harmonizome dataset CTD Gene-Disease Associations (part 3 of 3)
Set type: disease
Association: gene-disease associations by manual literature curation
Measurement: association by literature curation

Genes, continued:
LRRC8C, CNMD, CELA2A, SOCS6, PRG4, SYT11, BATF3, HUS1, STX12, PRRC2A, RETN, FGF7, SMPD3, PRKG1, PLAGL1, HTR7, NOTCH3, PLD2, AGO2, GPRC5A, NLRP3, TWIST1, CBL, SMC1A, RDX,
TP63, PTPN13, MSMB, MTARC1, USP15, ABTB2, TOMM40, CYP2R1, CPM, PIK3C2A, PIK3R5, LRIG1, EPHB2, TIMM9, COX15, GPI, GFPT1, TUBB4B, RBM14, SELPLG, COX7A1, WNT11, FARP1, MC1R, BCKDHA,
FRMD4B, MAGI1, PTPRC, SLC17A2, ZCCHC24, EPHA3, PLCL2, LRP6, WDR3, CBX6, DNA2, ZNRF1, FBXO31, NFS1, TIGAR, MYL12A, NAP1L5, CLCA2, CIB2, ANGPTL3, TMEM184C, HOXB6, FGF4, CAP1, UBE2S,
EBNA1BP2, RBM4, KCNMB4, SNAP23, MED10, LRPPRC, DENND5A, AP3D1, DUSP11, SPSB4, SEPTIN7, RBM15, SLC25A12, PDZK1IP1, RNMT, CABYR, PHTF1, OSTC, ABCA8, TRIM32, STK11, POLG, TSHR, TTPA, ELP2,
ALG3, DPH2, PLA2G12B, KBTBD2, PEF1, TEX10, ZFP90, MRPL14, AAMDC, GXYLT1, CCDC28A, CORIN, CORO6, WWC3, RNF2, NUDT15, GTPBP6, NDUFA8, SH2D5, DDN, MIR30A, IPO13, OLAH, ULBP2, MTFP1,
ARL4A, CHN2, LPXN, PUS1, TRPM4, ABCF2, MATR3, AKAP13, MAL2, ACE2, NNAT, TAF9B, GPX7, FAM13A, INKA2, ALKBH8, CDH12, NPRL2, BMP8B, DDX41, GPR6, LSG1, MVB12A, PFKM, PGLS,
DEXI, SLC17A8, TRAK1, BAP1, PDAP1, NEDD8, CTTNBP2NL, CNKSR3, GLRX2, NUP98, RFX5, FNDC5, PAG1, ZKSCAN1, GDPD1, ARHGEF6, FUT4, GRIK3, NFX1, IDH3G, CENPW, AGFG1, SLC43A3, SHB, NEB,
MCOLN2, ZNF354A, UBE2V2, EPB41, SNX9, ATE1, AIG1, SLC16A12, MBD3, SH3PXD2A, POLR2F, UGT2B28, DEPDC7, GNPDA1, HSBP1, PRPF38B, SLC2A8, STX1B, EIF4H, TGIF2, BLCAP, ADAM10, NFYA, EXT1, CKAP4,
F11, HDAC6, KIF4A, NRGN, NPL, CENPM, SLC39A6, PCLAF, UGT2A1, PCCA, USP1, NHERF1, OPTN, ALDH5A1, IL10RA, CCT3, DLGAP1, PLA2G2D, RMND1, BCL2L12, SCUBE2, SIAH1, WHR1, EXTL1, MIR10B,
LRRC41, LY75, LYSMD3, AGO1, TBC1D2B, BCAS2, MCRS1, NAALAD2, COQ9, NUDT18, SLC30A9, KMT2B, MARCHF6, HGS, PRPF39, SLC5A9, DNM3, ZRANB3, TENT4A, PLCXD2, ANXA10, CBLN1, TEX9, GATA5, MAN1C1,
BTBD3, SULT1E1, NT5DC2, CHAF1B, CCT5, CCL1, APLN, MDH2, TSPAN12, TSPAN13, DCX, BCL2L14, ZC3H12A, LHFPL2, FIS1, S100A14, PLXNC1, GAB2, VIL1, UFM1, IPO7, ASAH2, SOBP, HNRNPH3, AXIN1,
PRKX, MASTL, FAM110B, B3GNT5, GFPT2, UBE2A, SFXN3, NIP7, UNC13B, RAB12, RCBTB2, PPP1R9A, ROBO4, ZC3H11A, RPS18, RAB15, ARID4B, GPCPD1, SND1, ITGA2B, LAMB2, ENDOD1, DHRS9, LGR4, POLQ,
PSD3, TNNI2, PRICKLE1, SMPDL3A, PRKCQ, CDC42BPA, FRMD4A, MAPK7, YPEL5, RGS3, PRDX5, TP73, METAP2, POGZ, MIR107, ZBTB35, POLDIP3, MIR497, PARD3B, SETD1A, MPP4, IKZF4, TRNT1, YIF1B, GZMM,
PGLYRP2, YBX3, SLC4A7, ITGB8, MKNK1, LRP5, PNN, STARD4, KIF18A, HMGN2, ANKRD10, IKBKE, GNL3, FGF23, TNIK, DAP3, YAP1, CNR2, SCP2, SLC66A3, EPHA7, FBXL20, NRIP3, SKI, SLC29A2,
CBX1, EEA1, SLC13A5, ME2, POU3F1, MOXD1, FOXO4, SPINT1, NELFE, GIT2, IL18R1, NCK1, RASSF5, S100A3, MTAP, CXCL6, MID1, GYPC, ADH1B, PEX13, RAB10, TNRC6B, BICD1, FYB1, UIMC1,
LRR1, ADI1, LAP3, DSTN, CAPN6, RNF144B, REG3A, EPB41L1, SAMSN1, SSBP4, TSR1, VWA1, NIT2, RABAC1, CREG2, HOXD3, DUOX1, DENND4A, PLRG1, FBXL3, ABHD17A, GSAP, PUM2, TESK1, EIF3M,
SLC35E3, DHX30, CYP4A22, ACY3, PPP1R7, PLEKHM1, S100A2, SGTB, SYNGR3, ISCU, GMFG, PGAP1, EFNA2, AQR, LYVE1, LUC7L2, ZNF467, TRIM35, MRPL41, COL4A4, PIGK, MIR26B, PYCR3, CRLF3, TRHDE,
LRRCC1, ABHD15, PIM2, CCHCR1, SCAMP2, USP48, STX16, ZIC2, SERPIND1, PYGM, PTAFR, ACTN4, SCN1B, NECTIN3, RPS20, RABGGTB, TARDBP, CSTF3, FGF8, LATS2, TEF, PDLIM2, NDRG4, MYH11, ARPC2,
ITPR2, RAB3D, PDK2, ERCC5, PLS3, TPO, PSME1, MTARC2, SULT1D1P, GLIPR2, SPART, RTN1, WDR12, CLSPN, BCO1, RPL4, STT3A, IMPACT, SNN, KCNJ16, MXD4, TMEM45B, ANXA8, NPEPPS, APLP1,
MSRB1, ASGR2, SLC39A11, KIF2A, DDOST, SLC30A7, SLC30A3, RAP2B, TPST1, SNRPA1, PLIN4, SEPTIN9, PLPPR1, HDHD3, PITPNM1, RAB11B, ISOC1, STXBP6, PLCB3, CREB3L3, TEP1, GCA, KIF5A, PLEKHA2, ITSN1,
PTPN3, PPP1R3B, RARRES2, ARID5B, DNAJA4, TRPV2, SLC26A4, FECH, ANXA6, VCP, SPRY2, WNT6, GPC2, PWP2, CHCHD2, RSF1, MAD2L2, MIR15A, CDKN2AIP, HSD17B8, PTRH2, SHOX2, PHC1, MRPL42, PPDPF,
SLC24A2, FITM2, USP33, KCNJ10, PRXL2A, UBR1, VPS37B, TMSB15A, MIR27B, ZC2HC1A, XPO7, DEF6, KMT5A, SENP7, SIRT4, OSBPL7, CPT1C, SLC25A47, PDIA2, FIP1L1, ATP6V1F, SOX8, CCDC117, SRSF4, CLTA,
SNRPF, ACP6, SUPT3H, ARMC10, WBP1L, STAC2, VGLL3, TGDS, MRTFB, TMEM267, ALOX15B, RPH3A, GPR20, SPATA17, TRIM9, PCYOX1L, UGT3A1, PAOX, MED23, IQCB1, CCNYL1, B3GALT6, CA7, MIR143, RC3H1,
ZBTB11, ZBTB21, KLHDC7A, PAN3, NOL12, MEIOB, AEBP1, CNP, PDSS1, PLPBP, ARL3, C8A, THYN1, INPP4B, GLG1, WDR46, SMAD9, PRPF8, KANK1, ATP6V1C1, WAS, SGCB, CPAP, MC2R, LARP6,
CACNB3, NR2C1, FABP6, PEX19, FASTKD4, SEC23B, HPCAL4, MBNL3, IL12RB2, PTPRA, PLEKHA1, MYH14, RPS27A, SPATA20, RPN1, SEMA4A, OTUD1, DLX2, SLC7A8, GALE, SPINK1, LMAN1, CCR6, SUMO1, FAM107B,
AKR7A2, CYSLTR1, KRT1, CAMKK1, MTCH1, PDSS2, EPB41L2, IFT70B, KLHL12, GPC6, LSM5, HOXA4, RRP9, COPS5, PCDH19, GABRR1, URI1, UTP3, ARHGAP20, MRTO4, PAQR7, MED30, BCAS1, FER, TRMT10A,
PITX1, RIOK2, CCDC82, RASIP1, RNF38, TMC4, CLCN4, QRSL1, DLX4, HERPUD2, ATN1, BCL7C, MOCS2, NSMAF, QTRT1, TREM1, P3H3, AKAP7, MICAL1, RRAGA, FIG4, LRP12, HAPLN2, RABEP1, GDF11,
DERA, RASAL1, CASP14, DOK1, ZMYM2, NTM, SLC36A1, UTP4, RBM19, NCOA4, RPA1, APOH, KRT15, CLCA1, PFKFB1, GNG11, SPRY4, SMARCA2, GATA1, F11R, ADCY2, AGPS, GPC4, SERPINA5, IRGM,
FJX1, MANEA, ABHD6, SAR1A, UAP1, CD37, DGKA, NPDC1, LDHC, PFDN5, CD2BP2, KCNJ4, IRAK3, BTD, PCOLCE2, MYCBP, EIF2AK4, CCNT2, OPLAH, ST3GAL4, TSPAN5, SLC1A6, SUOX, ITGA4, NTRK1,
SKIL, NRCAM, SCNN1B, LTA4H, DKK3, CST6, TSKU, IL10RB, EIF2S2, BCR, AZGP1, HES6, RPS15, IRF6, CD48, CCR3, ELOVL2, CA5A, MIR210, GLRB, ZNF337, SIGIRR, SNHG7, AMIGO1, MECOM,
VOPP1, VPS37C, SLC25A21, SEC16A, BTBD10, INTS2, TNIP2, NKX2-2, UBXN4, EID2, SLC12A9, RING1, FAXDC2, SFRP1, PRSS8, BEX2, MPC1, ANAPC1, GRIA4, PPP1R14B, HNRNPF, SALL1, SLC14A2, PKD2, RNF19B,
SMARCE1, TLCD1, HLA-DMA, NFE2, NUMA1, CNDP2, INTS6, CLCN5, MATK, LMO4, NME3, IFNAR2, PDLIM4, GPR155, NECTIN2, TREM2, CYB5R1, COL4A6, ATP5MG, MEG3, MFSD2A, ARID2, MORF4L2, PTPRN2, NDUFV1,
RPS4X, ADAM11, MPHOSPH9, TFAP4, TRIM6, ATP10A, SUCNR1, ITSN2, SCFD1, DYNC2LI1, SLC13A4, RGS13, SLC25A51, ACBD5, IFI16, PAQR8, VPS36, GTF2A2, SGMS2, IFT57, PRPF18, PGGT1B, MYL3, IKZF2, MRPL24,
RRP12, LARP4, ADAT2, USP53, SIRT5, FN3K, BLZF1, SOX3, GOLGA3, ELF4, PRKAG1, HINT3, AGA, HOXC6, SUMO2, DESI2, KCNT1, BPHL, APOLD1, MRPL30, TTC7B, HSPA12A, RDH5, STUB1, MRPS6,
FANCA, HNRNPA3, AFF4, SVIL, NNMT, GLRA1, PLPP1, LTBP1, TACSTD2, HSD17B3, CNBP, CLYBL, CD58, FAM20C, PCYT2, OGFRL1, HLTF, ATP5PF, PDGFRL, FGF13, UQCRH, WNT5B, CD3G, CDK16, RUVBL1,
FLI1, EML4, RPLP1, RNF43, DEGS1, DPEP1, WNT3A, EHD3, PARP2, SIX1, GJA5, RPS16, LTBP2, CDK9, SSBP1, MPDZ, TOX3, HTR1B, SYPL1, AGO4, NPIPB3, MIR378A, TBXA2R, AARSD1, NTAQ1,
PM20D1, NOTUM, RABL2A, TRIM15, PRR12, JADE3, ELFN1, ITGA7, APOA5, RPL27A, PRKCH, SLC38A5, VAV1, EAF1, FOXF1, SLC25A32, MOG, CPXM1, MARS2, RABGEF1, CHST11, KCMF1, FAHD1, WBP1, BCOR,
RPS25, TMED7, TAGLN3, RARS1, NOP53, TP53BP2, CERS5, MYF5, TSPAN33, CEP70, GALNT11, SPTLC3, CCNY, MST1R, HNRNPH2, KLHL23, MICB, MS4A6A, FARSA, NKD2, ANKRD46, RBM38, CAB39L, DDX20, LEFTY1,
ARSG, SLC39A5, NUDT9, FAM3C, TMT1B, GFRA3, TSGA10, HOMER3, TXNDC9, MNT, STK40, SEC61G, COX6B2, NUBPL, SEMA3E, METTL3, TOR1AIP1, TSPAN3, BCAN, TMEM106C, PI4KA, SPRYD4, NPTXR, CYTH2, UBA6,
NR6A1, NUMBL, DCP2, ZYG11B, RELT, OCIAD2, NOSIP, ENTPD7, TMEM69, THADA, FEZF2, TMEM186, PARN, TRPM3, SREK1IP1, TRMT10C, TMEM87B, CLASP1, MARVELD2, EMC8, MICAL2, SHPK, BHLHE22, DHDH, EGFL6,
HEATR6, HMGXB4, RASL10A, CPNE7, TRIT1, CLIP3, GLYCTK, TMCO6, NHLRC3, C21orf91, TOX4, XKR5, MIOS, ASB7, NEURL2, UTF1, CWF19L2, APH1A, ERCC2, WIF1, YRDC, ZMIZ1, RAD51B, GNA14, NEK4,
CYP46A1, RCN2, IDH3B, STK38, PIPOX, EML2, PLXDC2, EHD4, CELF1, SLC26A1, MVK, BAZ1B, FRMD6, PTPRR, MT-CYB, GPSM2, RAP1A, SPRR1A, SULT1A3, HBA1, SYT5, RSRC1, RAPGEF5, WDR18, SYNPO2,
PSMG1, CDH16, TMED4, CTNNA2, GTF2F1, PRUNE1, RIOX2, ATL1, MFNG, EIF3I, FBXL4, FAM110C, GOLIM4, DNAJA3, ACTR2, CHL1, FERMT1, RPL34, UBE2M, FBXO3, VEZF1, TMEM177, RAB1A, PRMT5, PLIN3,
E2F4, LRP11, OLA1, PPIL4, MIS18BP1, PPM1H, SH3BP4, GRAMD2B, GTF2H1, FXR1, EPHA4, SRSF10, BMPER, TMED5, TMED9, SF1, REEP5, PMS2, GALNT3, KHK, MAP3K4, CLCF1, MYO10, BMP5, ANKRD11,
SERPINF2, SLC3A1, FCGRT, ESPN, DMGDH, GPATCH4, SLC12A5, CREBRF, SRPRA, SLC7A1, HAS2, NPC1, NAT8, YWHAH, KRT14, NNT, CCL8, ATP2B4, MIR193A, SAFB2, CLPS, LY6G6C, EVI2B, TRNP1, ZNF655,
AOAH, CHCHD7, DENND1A, VTI1B, DNAJB14, TMCC2, SKAP1, PIP4K2C, TBCA, PIP4P2, ATL3, NPAS1, MIR132, EIF3J, UROS, PIEZO2, SH3GL1, BRF1, SLC35B4, SPNS2, HAUS3, IMP4, PJA1, COLEC11, DNAJC8,
ZNF91, TXLNA, RAB11FIP4, DESI1, CTNNBL1, TACR1, PM20D2, AHCYL2, KIF13B, FGFR4, SKA1, UOX, LRP4, HDGF, P2RX2, RAP1GAP, TUBA8, BAIAP2, MAPK8IP1, VIPR1, FXYD1, LGR5, SLC23A1, AIFM2, NF2,
IFI44L, AGL, FURIN, ASIC2, CNTN1, ELOVL1, CDV3, STS, H4C9, HSPG2, MAGEA6, CD2, SIDT2, BEX4, PPP3CC, RAPGEF6, PDHX, RICTOR, MAGOH, MBTD1, DNAJC15, ZC3H13, TMEM107, PHC3, ECE2,
B4GALT5, EXOSC9, SIL1, CSPP1, TICAM1, DDX50, CLN3, EPPK1, CD109, CCDC90B, FCGR3A, RBP2, ABCA3, TTC9, NMNAT1, PNRC2, SENP6, SNX6, SULT1A2, LMO2, AFM, LYST, TXNDC5, CEP68, BYSL,
HNF4G, VPS45, BLMH, AP1B1, FIGN, MRPL9, ZIC3, SAT2, RASAL2, CDC50A, SHROOM3, MIR128-1, GOLGA8B, DLX3, ASAP3, ZNF365, MADCAM1, SMAP2, IFI27L2, PGCKA1, AMZ2P1, SHD, SOWAHB, ZNF189, CSNK2A2,
PTGER4, LPCAT1, LNPEP, RPS24, PTPN2, STAG2, GOSR2, DCBLD2, ELF1, PLEKHA6, MT-CO3, NRP2, DMBT1, NR1H2, CRTAP, SRD5A3, GLT8D1, SLC7A6, RIN3, TPD52L2, SREK1, PREB, TMEFF2, MRPS12, NIPAL2,
GPBP1, HDAC7, H2AJ, SPATS2L, WDR72, ACAD11, CD84, PTBP2, SAR1B, NTNG1, SIAE, MAS1, MYL4, PBX3, CHD9, CDK19, CDK12, PRPF40A, UVRAG, RAB24, ARHGEF12, NR2C2, SART1, PRMT7, SLC16A11,
SLC46A3, REG3G, CENPS, FAM43A, ORC6, ARHGAP10, RPL26, ASH2L, LEAP2, BCAM, MAFA, LRRC28, SUPV3L1, HOXA7, RIPPLY3, SLC4A8, DCTN5, TCTA, ILDR2, RNF126, FCHO2, LTO1, WDR43, TBC1D17, DAZL,
CTNNBIP1, MBOAT7, ACAD10, PURG, NHS, TESK2, PRKAR1B, MIS12, ALG12, XPO6, METTL21A, HLA-DPA1, RNF5, ALYREF, KDM6B, ORAI3, PPP4R3A, PAX5, EDEM3, DCBLD1, SCMH1, YOD1, RFXAP, ZRSR2, ZRANB1,
TMEM59L, SLC25A17, STXBP2, TMEM200A, MORF4L1, SH3D19, METTL5, RPL7L1, LAMTOR3, CYP4F8, TRIM39, GORAB, MRAS, KCNQ1, IL13RA2, CACNA1H, RFC2, PRPH, ENTPD2, DACT2, VEGFB, DTNA, H2BC9, PAX3, UPB1,
PICALM, TRHR, SORBS3, SHANK3, ADCY8, KCNA2, MLYCD, PLCD3, SDCCAG8, HOXA2, TEAD4, OBSL1, EMILIN1, ATRNL1, TMEM50B, NODAL, HDAC9, PEG10, CHN1, GNG5, CELSR3, RBM8A, MYNN, UCHL3, SPIN4,
CD22, GRM3, FEM1C, SPN, RNF138, TERF2, CDK13, SH3RF1, VARS1, HASPIN, PARM1, ANKRD17, VRK1, ORAI1, CYP2U1, NME6, MUC2, TRIM13, TRIM14, PLIN5, SLC6A1, PLEK, SCARA3, SELENOS, CDX2,
CMTM7, RHOBTB2, HACD1, CLSTN1, SRP9, TBC1D1, PAFAH2, TAF15, BANP, MARCO, PPP1R14A, KISS1, SERINC2, DNAJC12, CALCRL, NEUROD1, FXYD2, ASGR1, PMVK, RAB20, VAMP2, CAPNS1, KALRN, RPS15A, TINF2,
SLC25A13, ZBTB10, SLC2A9, VPS26C, HESX1, CRTAC1, MIR342, MIR494, PPP6R2, TRMT10B, IDUA, SLC39A2, PLEKHJ1, AP4B1, GLTPD2, TUSC2, ATF7, FOXL1, TMA16, GHSR, FHOD3, SELENOF, PCSK7, MRPS7, COL9A1,
GOLGB1, TTC17, WBP2, MRPL11, HELZ, DSC1, KLHDC10, F2RL2, POU1F1, SALL2, DHX16, MPV17L, ZFAND2B, MRPL40, FRS2, TSPAN31, ITPKB, GRIK4, NEUROD2, GOPC, TMC6, RSPH1, PIKFYVE, DDX23, SLC44A5,
VPS26A, ARHGEF19, FBXO6, KLRD1, HPDL, TMEM120A, CUTA, RBM18, SIX3, TMEM144, DPF3, ARF4, RAB11FIP2, MAK16, COG3, SOCS4, GTF2E2, PCDHGC3, WDR62, CNIH4, GRAMD1C, YIPF3, GNRHR, CHRNA3, KRT10,
CPEB4, BRIP1, F12, CAV3, RAB8B, RALA, POLE, OGN, TNFSF12, SERP1, STIL, C6, HLA-DMB, MND1, RAB5B, RPS26, NUS1, PTGES3, KCNS3, PSMD2, BRD3, LIG4, TRIM27, MGAT1, LAT2,
GRIK1, GNB3, SH3YL1, POLK, NXN, CDKAL1, SPR, MAD1L1, ERP44, MED13, FOLR2, GLCE, NOD1, TMTC1, HCRTR1, BABAM2, ADAMTS2, SOX5, GOLGA2, FPR1, SLC25A11, MIR200B, CD79B, RPL18, PGP,
PSME2, ZMPSTE24, DDX3Y, SRP72, MOSPD1, SPCS2, PHF14, CASR, CENPK, DNASE1L3, MPEG1, NUP58, SULT1B1, PHACTR1, KRR1, CRCP, POGK, NTN1, PPIG, EXT2, HERC6, ANKMY2, TMBIM6, UBE2G2, APOC4,
TMEM64, UGT8, PHF21A, HDAC11, GAL3ST1, ARFGEF3, PIN4, AP4E1, EPN3, REEP4, PLEKHH2, SCLT1, SLC25A28, R3HDM2, EMC3, HAND1, ZFAND3, PRDM16, NMNAT3, SLC43A2, COQ6, STX5, KAT5, MFSD6, PPP1R8,
DCTD, FMN1, AVEN, MRPL57, KATNB1, APOOL, NDRG3, PIGF, VPS4A, SPSB3, SNX27, MTMR9, SLAMF9, NARS2, CNTFR, ARHGAP15, ANAPC11, TBC1D7, DYNLRB1, LMTK1, CEP85, KLB, TSTD1, CTDSPL2, GNA11,
PHACTR2, ERF, UBA2, CHCHD3, PNPO, CD99L2, AHCTF1, RSL1D1, PDCL3, LIMS1, GNB5, COPB2, CDK14, STX6, MTA1, WASF2, IFT25, SMARCD2, SLMAP, NUAK1, TMEM14A, ACOT9, ZSWIM6, CCR9, PHTF2,
DUSP9, TBCE, TP53I13, SLC37A4, UFD1, TMED2, HILPDA, FOXP3, ETNK1, ATXN3, MERTK, OAS1, RPL22, DCD, TRAPPC8, GDAP1L1, ZNF266, BIRC7, DIRAS3, H2AC17, HOXC10, KDM1B, CNRIP1, SFR1, HM13,
CEP250, NOP2, UNC119B, ANKRD13B, SYTL1, NFXL1, SLC35E2A, NLRP6, SSH3, INTS1, LGI3, FAM89B, CIC, DCUN1D5, ZBTB41, DDX49, UNC5CL, BRIX1, TUBGCP4, EFEMP1, ESRRA, POLD1, TCOF1, GCNT1, ADRA2B,
GBX2, WNT10B, RAB6A, GFM1, ULK1, MAN1A1, MPZL2, GABRP, CDC42SE1, CCNO, INPP5D, MMP19, NSFL1C, CTDSPL, CILK1, STRBP, NDUFB6, LONRF3, WLS, SNX5, SLC16A4, N4BP1, SEMA6D, NUAK2, TRIAP1,
SRSF6, TLE3, IRF4, ACER2, ST6GALNAC2, CD28, EMB, CACNA1D, SLC15A2, C7, DDX3X, SFTPA1, PLEKHF1, EXOSC2, SLC38A4, GAA, SLC26A2, IFT81, BCL9, ELAC2, CSDC2, PHF20, PTGR2, MIR29C, LYL1,
PGS1, ESYT1, C11orf96, GRTP1, ESRP1, MOGS, ACD, SMYD5, ZNF473, TMEM54, PRPF3, SLF1, UBAP2L, APOL1, DISP1, EVC, CBR4, KCNK12, PIEZO1, RASSF6, ADH6, NAPB, SLC35B3, TASOR, FAM89A,
PARP16, CANT1, RPL38, SENP5, SAV1, UBE2Z, FBXO8, LMO3, KATNAL1, SRP19, PI16, MED20, EIF2AK1, UCK1, RPL36A, LCMT1, STAM, ESRP2, ARHGAP19, RAB34, TMPRSS6, DPP6, FKBPL, MEGF10, CHRNB2,
ETV4, RDH11, RIDA, CPEB3, CFP, VPS13A, ANAPC5, WWP1, PPIH, MAP6, LRRN3, ADSS1, H2AZ2, RPRM, FZD8, BMP2K, SP100, TMEM45A, RNF145, FAF1, SBK1, ZFR, PFKFB2, ETV1, CDR2,
GNAL, SLC43A1, MCC, GFI1, ARSB, MFAP2, CCT8, TFB1M, GABRA5, SLC30A2, TAOK3, GFOD1, HYAL1, SNRPN, PIK3C3, MAX, CDS2, PPM1G, KAT6B, MIOX, RPL28, RPL27, EEF2K, MPHOSPH8, LHPP,
CYTH3, NKIRAS1, NID2, TCERG1, SNRNP200, UTS2R, P2RX3, IMMP2L, CHMP1A, KRTCAP2, TMEM204, IL20RB, TLL1, RPP40, KLHL9, TM7SF3, SWAP70, RRP7A, ITGBL1, NEK7, APPL1, CMTM8, SMYD1, TMEM150A, SEC22B,
AGRP, CEP76, PAFAH1B2, CHRM3, IRF2BPL, GUCA2A, P3H2, RHOH, SOST, SNRNP70, BLOC1S2, EMC9, MYO9A, TP53INP2, MRM2, DERL1, ZBTB24, TERF1, NUDCD1, CPSF1, TDRD3, DRP2, OLIG1, CACNA1I, CACNA1A,
PAX2, GPIHBP1, PPP1R18, BKGD, RTN3, RAB18, GAN, LNX1, PRMT6, ZFYVE1, TRIP4, USP24, ZBTB2, TUT7, RELL1, IFT20, RNASEH1, WDR31, ERVFRD-1, TNFRSF18, CUL2, POLR2I, CDK8, SETDB1, NINL,
NHLRC2, NDUFC1, ZNF23, FAU, LZTS1, MTMR11, RBM43, ARHGAP12, CARM1, TMEM40, SNAPIN, CARF, MGAT4C, IGH, NUP188, PYGO1, UBL4A, SYAP1, ASTN1, FHIP1B, COL21A1, ZFPL1, ABHD17B, ONECUT2, NAP1L3,
TLCD2, GEMIN7, PRXL2B, TTC38, DPH6, SNX18, ZNF346, HCST, MIR19A, NAA16, SUSD1, HINFP, MT1HL1, SPICE1, COLGALT2, IQCK, CLDN3, APMAP, PPIL6, CCR7, MIGA1, TRMT11, SLC9D1, HLA-DQB1, XRCC2,
KCNA3, SSRP1, CHCHD6, DAAM1, HLA-DQA1, NFATC2, SEC14L2, EWSR1, AUTS2, HDLBP, RHBDF1, UBR2, PABPN1, RBM33, NOVA1, NAA15, SGPP1, RFK, BOP1, P2RY6, GASK1B, SNRPA, PPP2R5E, PTPRS, PPP1CC,
NEBL, AKAP9, EVI2A, FRZB, ERCC6L, KNSTRN, SCNN1G, TTN, PSMC1, TRPC6, UGT2B15, TNNT1, SLA, HOXA5, DOCK9, KDM2B, WDR4, SAMHD1, KMO, DLG5, PIN1, NBR1, CD302, PXDN, GPRC5B,
NPR2, TMED10, ST8SIA2, FGF5, ITIH5, CPB2, PLEKHB1, TNIP1, ROBO1, SMOC1, RPS12, CDS1, RPL24, TMOD1, LPCAT2, VPS13C, CDC42EP4, MOB4, TLNRD1, UBAC1, HERC1, MAPKAPK5, PPHLN1, COL17A1, ERCC8,
PAGE4, ICAM3, PRSS1, S100A16, CEP350, AP2A2, AKIRIN2, RABGAP1, UBE2D1, DHPS, NIPSNAP2, RUFY2, GABPB2, UBIAD1, GALNT18, UBR5, INPP5E, WRN, MAP4K2, TFCP2, FILIP1, ORMDL2, DZIP3, STYXL1, BSDC1,
MIR369, CYRIA, REPIN1, SLC35B2, CA14, NPY5R, NEU2, SLC30A6, RSPO3, BCL7A, MRPL50, MICALL1, RUNDC3A, GNL2, SERPINA12, FMNL2, MED27, MLLT6, PTPRB, MIR133B, GFUS, SIN3B, NPNT, SMCHD1, EARS2,
VWCE, PACSIN3, METTL6, TXNRD3, FBXO28, NOB1, TSPAN6, RASD2, TRABD, ZMYM6, PDS5B, CLDN14, MMS19, CDHR2, FAM234B, ZNF518A, VWA5A, KIAA0040, RPRD2, TCEAL3, VPS35L, FYB2, RTL8C, LIN7A, RPL31,
SGO1, FGL2, PTGER2, CASP5, SIDT1, LRIF1, ALKBH1, DIAPH1, FOXJ2, MPND, HSD17B14, SPIRE2, EXTL2, NUFIP2, EPYC, CPO, TMEM150C, ARL10, MCF2, ZNF385A, KCTD11, SMG6, BCAP31, UPF3A, ISLR2,
HOXB8, SCAI, FAM169A, NFU1, ZNF550, ABCG4, CYP4F12, OTUD6B, ARHGAP30, ZNF37A, GFOD2, SRFBP1, WDR82, MIRLET7E, NSMCE2, PTPRT, ICOSLG, TARS3, CFAP184, PLEKHA7, TAF1A, FASTKD1, TYW3, SCAMP4, WNT16,
ZMYM4, ZNF521, ALDH3B1, FUT8, ESRRG, ATP2B2, RPS2, SLC17A1, TIAL1, ZFHX4, SH3BGRL, PTPRZ1, CSPG4, RPIA, ATP6V0C, RCC1, TENM3, ATP1B2, PKP4, TIRAP, FOXA3, MN1, DDB1, SEMA6A, TLE1,
CSDE1, PDE1A, PIK3CB, SMC3, AP1G1, MIR323A, CAPZA2, KCNK3, IGKC, P2RY4, ERGIC2, SGSM3, ITCH, SPATA18, PXYLP1, FANCB, IP6K1, ZFYVE21, OSBP2, PPP1R14C, SERPINA4, ELP1, HSPA13, LAPTM4B, YTHDF2,
SNHG12, TRIM23, PRRX2, TMEM86A, UBR7, CCNK, SDSL, KLHL29, CRELD1, ZFP37, STRN, UBASH3B, DERL2, EFS, BHMT2, SEC24A, ABHD14A, SUSD2, HAUS4, OLIG2, CALN1, DCUN1D1, SCAPER, RCBTB1, DPAGT1,
SMARCAL1, PNPT1, EIF2B1, SF3B3, SLC4A11, ATP6AP1, MRPL1, SIN3A, HCN2, HAP1, AMY2A, ARPC5, CRYBG1, ASB1, USP47, CSGALNACT2, STMN3, BCCIP, DIP2C, HPS3, TRPA1, GREM1, TSC1, CADM1, TWNK

Gene set: Drug-Related Side Effects and Adverse Reactions
Link: http://ctdbase.org/detail.go?type=disease&acc=MESH:D064420
